GO term: thiamine diphosphokinase activity
Species: Xenopus tropicalis
Database: Gene Ontology annotations
Description: Catalysis of the reaction: ATP + thiamine = AMP + thiamine diphosphate.
Identifier: GO:0004788
Synonyms: thiamin diphosphokinase activity; thiamin pyrophosphokinase activity; thiamine pyrophosphokinase activity
Parent terms: is a diphosphotransferase activity
Aspect: molecular function
Evidence codes: IBA biological aspect of ancestor; IEA electronic annotation

Genes annotated directly (1):
- tpk1 (thiamin pyrophosphokinase 1): enables, IEA; IBA
